Organism: Drosophila melanogaster
Source: FlyEnrichr library GO Biological Process GeneRIF
Set type: genes linked to the term through PubMed papers that mention both

Genes (16):
- Lgr1 (Leucine-rich repeat-containing G protein-coupled receptor 1)
- crq (croquemort)
- Snmp1 (Sensory neuron membrane protein 1)
- CenG1A (Centaurin gamma 1A)
- mir-965 (mir-965 stem loop)
- trr (trithorax-related)
- ImpL2 (Ecdysone-inducible gene L2)
- lin-52 (lin-52)
- ppk (pickpocket)
- Itpr (Inositol 1,4,5,-trisphosphate receptor)
- pes (peste)
- ash2 (absent, small, or homeotic discs 2)
- tor (torso)
- Elp3 (Elongator complex protein 3)
- tsl (torso-like)
- Myb (Myb oncogene-like)

Gene set: regulation of pupariation (GO:0106023)
